ADAM1A
Homo sapiens, miEAA, miRTarBase mature

microRNAs (2):
- hsa-miR-221-3p
- hsa-miR-222-3p
